Organism: Homo sapiens
Source: DisGeNET, all sources
Class: Congenital Abnormality

Score 0.3 or more (1):
- HAMP (hepcidin antimicrobial peptide)

Score 0.1 to 0.3 (1):
LONP1

Score below 0.1, mostly text-mined (170):
JAG1, ADD3, IFNG, MMP7, GGTLC1, LOC102724197, VEGFA, PROM1, IL33, CD14, GGT1, FOXA2, NOTCH2, TLR7, GGTLC5P, GGTLC3, GGT2P, GGTLC4P, ALB, CCN2, DNMT3A, EGF, GPC1, GPT, HMGB1,
IL4, IL6, IL10, IL18, LGALS3BP, LOXL2, MMP2, SPP1, STAT1, TLR2, VIM, ABCB11, TNFRSF12A, MIR200B, MIR29C, ANGPT1, ANGPT2, ANXA2, ANXA2P3, ARF6, CASP1, CD68, CDKN1B, CREB1, CTNNB1,
CX3CR1, CYBB, CYP7A1, DNMT1, DNMT3B, EGFR, EPAS1, EPHB2, F2, EFEMP1, FCGR3A, FCGR3B, FGFR4, GATA6, GHR, GLI2, GSTA1, HGF, HGFAC, HIF1A, HLA-A, FOXA3, ONECUT1, HES1, HSPA4,
HSP90AA1, ICAM1, IFI27, IGF1, IGFBP1, IGFBP3, CXCL8, CXCR2, IL13, CXCL10, IRF5, IRF7, ITGAL, ITGB2, ITGB5, ITGB8, KRT7, KRT19, LAMC2, EPCAM, SMAD3, MBD1, MIF, NCAM1, NODAL,
PCK1, PDGFA, ENPP2, ABCB4, SERPINA1, MAPK1, MAPK3, PSMD9, PTPN11, RDX, RRAS, SRL, CCL2, CCL20, CX3CL1, SHH, SOX9, SPINT1, ST2, STAT3, STAT6, STX3, HNF1B, TEK, TGFB1,
TGFB2, TIMP1, TLR3, TNF, USF2, XPNPEP1, NR0B2, TNFSF10, MBD4, IL32, CD163, ADIPOQ, FGF19, SPRY2, ZNRD2, ARID3B, IVNS1ABP, DCTN6, CHP1, SMG1, NOC2L, FGF21, INVS, CD274, FOXP3,
TMED7, TLR8, CFC1, SLC26A6, PDCD1LG2, LMLN, MTG1, PPM1K, RHOV, TICAM2, MIR140, MIR145, MIR19B1, MIR222, MIR499A, TMED7-TICAM2, ADD3-AS1, MIR4689, MIR4429, H3P23

Disease: Congenital atresia of extrahepatic bile duct
UMLS: C4520983
